presynaptic membrane assembly
Homo sapiens, Harmonizome dataset GO Biological Process Annotations 2025

The aggregation, arrangement and bonding together of a set of components to form a presynaptic membrane, a specialized area of membrane of the axon terminal that faces the plasma membrane of the neuron or muscle fiber with which the axon terminal establishes a synaptic junction. (Gene Ontology, GO_0097105)

Link: http://amigo.geneontology.org/amigo/term/GO:0097105
Set type: biological process
Association: gene-biological process associations from curated gene annotations
Measurement: association by literature curation

Genes (9):
- PTEN (phosphatase and tensin homolog)
- NLGN1 (neuroligin 1)
- NRXN1 (neurexin 1)
- NLGN3 (neuroligin 3)
- PTPRD (protein tyrosine phosphatase receptor type D)
- IL1RAPL1 (interleukin 1 receptor accessory protein like 1)
- NLGN2 (neuroligin 2)
- CORIN (corin, serine peptidase)
- NLGN4X (neuroligin 4 X-linked)
